# LSm1-7 complex

Organism: Homo sapiens
Source: Harmonizome dataset CORUM Protein Complexes
Set type: protein complex
Association: protein-protein complex associations from curated complexes
Measurement: association by literature curation

Genes (7):
LSM3, LSM7, LSM1, LSM6, LSM4, LSM5, LSM2

Link: http://mips.helmholtz-muenchen.de/genre/proj/corum/complexdetails.html?id=561
